# JM1

Organism: Homo sapiens
Source: Harmonizome dataset CCLE Cell Line Gene Mutation Profiles
Set type: cell line
Association: gene-cell line associations by mutation of gene in cell line
Measurement: gene mutation by hybrid capture sequencing

disease: leukemia; lymphoma (Cell Line Ontology, CLO_0007030)

Genes (80):
- STK31 (serine/threonine kinase 31)
- PIK3R4 (phosphoinositide-3-kinase regulatory subunit 4)
- DTX1 (deltex E3 ubiquitin ligase 1)
- DICER1 (dicer 1, ribonuclease III)
- NFIA (nuclear factor I A)
- UNC79 (unc-79 subunit of NALCN channel complex)
- TRPS1 (transcriptional repressor GATA binding 1)
- EP300 (EP300 lysine acetyltransferase)
- TTN (titin)
- AKAP9 (A-kinase anchoring protein 9)
- MECOM (MDS1 and EVI1 complex locus)
- PAX3 (paired box 3)
- TP63 (tumor protein p63)
- PIK3C2G (phosphatidylinositol-4-phosphate 3-kinase catalytic subunit type 2 gamma)
- NPR1 (natriuretic peptide receptor 1)
- PRRX1 (paired related homeobox 1)
- MAPKAPK3 (MAPK activated protein kinase 3)
- MAPK12 (mitogen-activated protein kinase 12)
- EPHA6 (EPH receptor A6)
- AKAP12 (A-kinase anchoring protein 12)
- MAP3K14 (mitogen-activated protein kinase kinase kinase 14)
- ADGRG4 (adhesion G protein-coupled receptor G4)
- NR1H2 (nuclear receptor subfamily 1 group H member 2)
- MYC (MYC proto-oncogene, bHLH transcription factor)
- FN1 (fibronectin 1)
- PTK7 (protein tyrosine kinase 7 (inactive))
- ITPR2 (inositol 1,4,5-trisphosphate receptor type 2)
- CHD1 (chromodomain helicase DNA binding protein 1)
- PPP1R3A (protein phosphatase 1 regulatory subunit 3A)
- GRIA3 (glutamate ionotropic receptor AMPA type subunit 3)
- NEK3 (NIMA related kinase 3)
- NUAK1 (NUAK family kinase 1)
- ADAM29 (ADAM metallopeptidase domain 29)
- ILK (integrin linked kinase)
- RECQL4 (RecQ like helicase 4)
- ITGB8 (integrin subunit beta 8)
- KSR2 (kinase suppressor of ras 2)
- LCP1 (lymphocyte cytosolic protein 1)
- FGFR3 (fibroblast growth factor receptor 3)
- TEC (tec protein tyrosine kinase)
- EIF4E (eukaryotic translation initiation factor 4E)
- NACA (nascent polypeptide associated complex subunit alpha)
- VEGFC (vascular endothelial growth factor C)
- MAPKBP1 (mitogen-activated protein kinase binding protein 1)
- BCL2 (BCL2 apoptosis regulator)
- TTBK1 (tau tubulin kinase 1)
- BRD2 (bromodomain containing 2)
- DST (dystonin)
- CEP43 (centrosomal protein 43)
- ALPK2 (alpha kinase 2)
- FUS (FUS DNA/RNA binding protein)
- EIF4A1 (eukaryotic translation initiation factor 4A1)
- PGGT1B (protein geranylgeranyltransferase type I subunit beta)
- GUCY2C (guanylate cyclase 2C)
- MATK (megakaryocyte-associated tyrosine kinase)
- CLTCL1 (clathrin heavy chain like 1)
- MCM3AP (minichromosome maintenance complex component 3 associated protein)
- KLK7 (kallikrein related peptidase 7)
- MLLT6 (MLLT6, PHD finger containing)
- FLI1 (Fli-1 proto-oncogene, ETS transcription factor)
- RAPGEF2 (Rap guanine nucleotide exchange factor 2)
- CHL1 (cell adhesion molecule L1 like)
- WLS (Wnt ligand secretion mediator)
- GCNT2 (glucosaminyl (N-acetyl) transferase 2 (I blood group))
- AMER1 (APC membrane recruitment protein 1)
- BCR (BCR activator of RhoGEF and GTPase)
- NCAM1 (neural cell adhesion molecule 1)
- KAT6B (lysine acetyltransferase 6B)
- ETV1 (ETS variant transcription factor 1)
- MUTYH (mutY DNA glycosylase)
- PRKDC (protein kinase, DNA-activated, catalytic subunit)
- TCF3 (transcription factor 3)
- MAML3 (mastermind like transcriptional coactivator 3)
- HIF1A (hypoxia inducible factor 1 subunit alpha)
- ALPK1 (alpha kinase 1)
- ADAM28 (ADAM metallopeptidase domain 28)
- ZMYND10 (zinc finger MYND-type containing 10)
- DAPK1 (death associated protein kinase 1)
- MAP3K1 (mitogen-activated protein kinase kinase kinase 1)
- XPO4 (exportin 4)
